Organism: Homo sapiens
Source: miEAA, miRTarBase mature

microRNAs (12):
hsa-miR-1264, hsa-miR-15a-5p, hsa-miR-15b-5p, hsa-miR-16-5p, hsa-miR-195-5p, hsa-miR-3691-3p, hsa-miR-4323, hsa-miR-4758-3p, hsa-miR-6512-3p, hsa-miR-6720-5p, hsa-miR-6849-3p, hsa-miR-766-3p

microRNA set: RELT
